deoxyhypusine monooxygenase activity
Rattus norvegicus, Gene Ontology annotations

Catalysis of the reaction: protein N6-(4-aminobutyl)-L-lysine + donor-H2 + O2 = protein N6-((R)-4-amino-2-hydroxybutyl)-L-lysine + acceptor + H2O.

Identifier: GO:0019135
Synonyms: deoxyhypusine hydroxylase activity
Parent terms: is a monooxygenase activity; is a oxidoreductase activity, acting on paired donors, with incorporation or reduction of molecular oxygen; is a catalytic activity, acting on a protein
Aspect: molecular function
Evidence codes: IBA biological aspect of ancestor; IEA electronic annotation; ISO sequence orthology; ISS sequence or structural similarity

Genes annotated directly (1):
- Dohh (deoxyhypusine hydroxylase): enables, IEA; ISS; IBA; ISO
